Organism: Bos taurus
Source: Gene Ontology annotations
Aspect: biological process
Evidence codes: ISS sequence or structural similarity

Genes annotated directly (1):
- LOC507201 (phospholipase A2, group IIA (platelets, synovial fluid)): involved in, ISS

Further genes annotated to more specific terms (3):
- GRN (granulin precursor)
- PLPP6 (phospholipid phosphatase 6)
- SRC (SRC proto-oncogene, non-receptor tyrosine kinase)

GO term: regulation of neutrophil activation
Any process that modulates the frequency, rate or extent of neutrophil activation.
Identifier: GO:1902563
Parent terms: is a regulation of leukocyte activation
Regulates: regulates neutrophil activation
Child terms with annotated genes: negative regulation of neutrophil activation (2); positive regulation of neutrophil activation (1)
